# Chlamydiaceae Infections

Organism: Rattus norvegicus
Source: Rat Genome Database disease ontology annotations
Evidence codes: ISO sequence orthology

Infections with bacteria of the family CHLAMYDIACEAE.

Genes annotated directly (3):
- Plac8 (placenta associated 8): exacerbates, ISO PMID:22238459 | severity, ISO PMID:22238459
- Cd1d1 (CD1d1 molecule): ISO PMID:23999314
- Pten (phosphatase and tensin homolog): ISO PMID:27448447

Further genes annotated to more specific terms (23):
- Ccr5 (C-C motif chemokine receptor 5)
- Cd274 (CD274 molecule)
- Cd40 (CD40 molecule)
- Col1a1 (collagen type I alpha 1 chain)
- Foxp3 (forkhead box P3)
- Hdc (histidine decarboxylase)
- Icam1 (intercellular adhesion molecule 1)
- Ido1 (indoleamine 2,3-dioxygenase 1)
- Ido2 (indoleamine 2,3-dioxygenase 2)
- Ifng (interferon gamma)
- Il10 (interleukin 10)
- Il13 (interleukin 13)
- Il17a (interleukin 17A)
- Lcn2 (lipocalin 2)
- Mir21 (microRNA 21)
- Mmp14 (matrix metallopeptidase 14)
- Mmp2 (matrix metallopeptidase 2)
- Nos2 (nitric oxide synthase 2)
- Pdcd1 (programmed cell death 1)
- Pik3cd (phosphatidylinositol-4,5-bisphosphate 3-kinase, catalytic subunit delta)
- RT1-CE13 (RT1 class I, locus CE13)
- Tgfb1 (transforming growth factor, beta 1)
- Tnf (tumor necrosis factor)

Identifier: DOID:9008090
Synonyms: Chlamydiaceae Infection
Parent terms: is a Gram-Negative Bacterial Infections
Child terms with annotated genes: chlamydia (19); Chlamydophila Infections (10)
